RBM4
Homo sapiens, miEAA, NPInter mature

microRNAs (14):
hsa-miR-1197, hsa-miR-146b-3p, hsa-miR-184, hsa-miR-186-3p, hsa-miR-22-3p, hsa-miR-3173-3p, hsa-miR-329-3p, hsa-miR-362-5p, hsa-miR-367-3p, hsa-miR-4252, hsa-miR-4330, hsa-miR-514a-3p, hsa-miR-514b-3p, hsa-miR-557
